Organism: Caenorhabditis elegans
Source: TransmiR v3, ChIP-seq

Level 1: binding at a predicted promoter (1):
cel-mir-249

Transcription factor: ceh-30 (Homeobox protein ceh-30)
